Organism: Homo sapiens
Source: miEAA, miRPathDB GO Molecular function mature

microRNAs (2):
- hsa-miR-5702
- hsa-miR-100-5p

microRNA set: MHC protein binding
